uremia
Mus musculus, Alliance of Genome Resources disease annotations

A clinical syndrome associated with the retention of renal waste products or uremic toxins in the blood. It is usually the result of RENAL INSUFFICIENCY. Most uremic toxins are end products of protein or nitrogen CATABOLISM, such as UREA or CREATININE. Severe uremia can lead to multiple organ dysfunctions with a constellation of symptoms.

Identifier: DOID:4676
Synonyms: uremia of renal origin; uremias
Parent terms: is a kidney failure
Child terms with annotated genes: hemolytic-uremic syndrome (21)
Evidence codes: IEA electronic annotation

Associated genes (15):
- Th (tyrosine hydroxylase): marker via orthology, IEA based on Th (Rno)
- Retn (resistin): marker via orthology, IEA based on RETN (Hsa)
- Pth (parathyroid hormone): marker via orthology, IEA based on Pth (Rno)
- Ager (advanced glycosylation end product-specific receptor): marker via orthology, IEA based on Ager (Rno)
- Angpt2 (angiopoietin 2): marker via orthology, IEA based on Angpt2 (Rno)
- Anks6 (ankyrin repeat and sterile alpha motif domain containing 6): implicated via orthology, IEA based on Anks6 (Rno)
- Mstn (myostatin): marker via orthology, IEA based on Mstn (Rno)
- Comt (catechol-O-methyltransferase): implicated via orthology, IEA based on COMT (Hsa)
- Hnrnpd (heterogeneous nuclear ribonucleoprotein D): implicated via orthology, IEA based on Hnrnpd (Rno)
- Alpl (alkaline phosphatase, liver/bone/kidney): marker via orthology, IEA based on Alpl (Rno)
- Fgf23 (fibroblast growth factor 23): marker via orthology, IEA based on Fgf23 (Rno)
- Nos2 (nitric oxide synthase 2, inducible): marker via orthology, IEA based on Nos2 (Rno)
- Agl (amylo-1,6-glucosidase, 4-alpha-glucanotransferase): implicated via orthology, IEA based on Agl (Rno)
- Edn1 (endothelin 1): marker via orthology, IEA based on Edn1 (Rno)
- Ptk2 (PTK2 protein tyrosine kinase 2): marker via orthology, IEA based on Ptk2 (Rno)

Further genes annotated to more specific terms (21):
C1galt1c1, F2, Cfhr4, Hp, Cd36, C3, Gp1ba, Cfi, Cfb, Cfh, Ccl2, Cd46, Adamts13, Plat, Pla2g7, Cfhr1, Il1rl1, Cfhr2, Thbd, Mbl2, Il1rn
